Relations of Homo sapiens HTR3E in curated interaction databases, through Pathway Commons

HTR3E interacts with AMFR (IntAct/BioGRID) [PMID 26186194, 28514442]; ARL6IP5 (IntAct/BioGRID) [PMID 26186194, 28514442, 33961781]; ATP2A3 (IntAct/BioGRID) [PMID 26186194, 28514442, 33961781]; CYP51A1 (BioGRID) [PMID 26186194]; DHRS7 (BioGRID) [PMID 26186194]; GET4 (BioGRID) [PMID 26186194]; HTR3A (IntAct) [PMID 17392525]; NPW (BioGRID) [PMID 33961781].
HTR3E is in a complex with HTR3A (IntAct) [PMID 14681455, 17392525, 24528238].